Organism: Homo sapiens
Source: Alliance of Genome Resources disease annotations
Evidence codes: IAGP association of genotype and phenotype

Associated genes (1):
- EDC3 (enhancer of mRNA decapping 3): implicated, IAGP

Disease: autosomal recessive intellectual developmental disorder 50
An autosomal recessive intellectual developmental disorder that has material basis in homozygous mutation in the EDC3 gene on chromosome 15q24.
Identifier: DOID:0081213
Synonyms: EDC3-RELATED CONDITION; INTELLECTUAL DISABILITY, AUTOSOMAL RECESSIVE 50; Mental Retardation, Autosomal Recessive 50; MRT50
Parent terms: is a autosomal recessive intellectual developmental disorder
